GO term: protein-containing complex localization to centriolar satellite
Species: Gallus gallus
Database: Gene Ontology annotations
Description: A protein-containing complex localization by which the complex is transported to, or maintained in, the centriolar satellite.
Identifier: GO:0140706
Parent terms: is a protein-containing complex localization
Aspect: biological process
Evidence codes: IEA electronic annotation

Genes annotated directly (2):
- DZIP1 (DAZ interacting zinc finger protein 1): involved in, IEA
- PCM1 (pericentriolar material 1): involved in, IEA
